Organism: Homo sapiens
Source: Probes & Drugs

Targets (13):
- ABL1 (ABL proto-oncogene 1, non-receptor tyrosine kinase): biochemical pActivity 5.96
- AKT1 (AKT serine/threonine kinase 1): biochemical pActivity 4.57
- AURKA (aurora kinase A): biochemical pActivity 5.0
- CAMK1 (calcium/calmodulin dependent protein kinase I): biochemical pActivity 5.67
- CDK1 (cyclin dependent kinase 1): cellular pActivity 5.48
- CHEK1 (checkpoint kinase 1): biochemical pActivity 8.95; cellular pActivity 7.16
- CSNK1D (casein kinase 1 delta): biochemical pActivity 5.2
- LCK (LCK proto-oncogene, Src family tyrosine kinase): biochemical pActivity 5.59
- NEK2 (NIMA related kinase 2): biochemical pActivity 5.98
- PAK4 (p21 (RAC1) activated kinase 4): biochemical pActivity 4.84
- PIM2 (Pim-2 proto-oncogene, serine/threonine kinase): biochemical pActivity 5.76
- SGK1 (serum/glucocorticoid regulated kinase 1): biochemical pActivity 6.54
- STK26 (serine/threonine kinase 26): biochemical pActivity 5.73

Compound: CHEMBL398606
